Disease: neurodevelopmental disorder with early-onset seizures, facial dysmorphism, and behavioral abnormalities
Species: Xenopus laevis
Database: Alliance of Genome Resources disease annotations
Description: An autosomal dominant intellectual developmental disorder characterized by mildly to severely impaired intellectual development, febrile seizures or epilepsy, facial dysmorphism, and behavioral abnormalities that has material basis in heterozygous mutation in the KLHL20 gene on chromosome 1q25.
Identifier: DOID:0070713
Synonyms: NEDSZFB
Parent terms: is a autosomal dominant intellectual developmental disorder
Evidence codes: IEA electronic annotation

Associated genes (2):
- klhl20.L (kelch like family member 20 L homeolog): implicated via orthology, IEA based on KLHL20 (Hsa)
- klhl20.S (kelch like family member 20 S homeolog): implicated via orthology, IEA based on KLHL20 (Hsa)
